NONMMUG031136
Mus musculus, miEAA, NPInter mature

microRNAs (3):
- mmu-miR-1249-3p
- mmu-miR-7670-3p
- mmu-miR-670-3p
